# GO0035108 limb morphogenesis

Organism: Mus musculus
Source: miEAA, miRWalk GO mature

microRNAs (16):
mmu-miR-29b-3p mmu-miR-29a-3p mmu-miR-7b-5p mmu-miR-31-5p mmu-miR-181a-5p mmu-miR-125b-5p mmu-miR-190a-5p mmu-miR-363-3p mmu-miR-340-5p mmu-miR-137-3p mmu-miR-425-5p mmu-miR-153-3p mmu-let-7b-5p mmu-miR-124-3p mmu-miR-9-5p mmu-miR-758-3p
